Organism: Homo sapiens
Source: Harmonizome dataset GO Biological Process Annotations 2025
Set type: biological process
Association: gene-biological process associations from curated gene annotations
Measurement: association by literature curation

Genes (16):
- CCL19 (C-C motif chemokine ligand 19)
- CCL21 (C-C motif chemokine ligand 21)
- CCL5 (C-C motif chemokine ligand 5)
- CCR1 (C-C motif chemokine receptor 1)
- CCR2 (C-C motif chemokine receptor 2)
- CCR5 (C-C motif chemokine receptor 5)
- CCR6 (C-C motif chemokine receptor 6)
- CCR7 (C-C motif chemokine receptor 7)
- CXCR1 (C-X-C motif chemokine receptor 1)
- CXCR2 (C-X-C motif chemokine receptor 2)
- CXCR4 (C-X-C motif chemokine receptor 4)
- GPR183 (G protein-coupled receptor 183)
- HMGB1 (high mobility group box 1)
- PIK3CG (phosphatidylinositol-4,5-bisphosphate 3-kinase catalytic subunit gamma)
- TRPM2 (transient receptor potential cation channel subfamily M member 2)
- TRPM4 (transient receptor potential cation channel subfamily M member 4)

Gene list: dendritic cell chemotaxis
The movement of a dendritic cell in response to an external stimulus. (Gene Ontology, GO_0002407)
Link: http://amigo.geneontology.org/amigo/term/GO:0002407
